# Usher syndrome type 1B

Organism: Drosophila melanogaster
Source: Alliance of Genome Resources disease annotations
Evidence codes: IEA electronic annotation

An Usher syndrome type 1 that has material basis in homozygous or compound heterozygous mutation in the MYO7A gene on chromosome 11q13.

Associated genes (1):
- ck (crinkled): implicated via orthology, IEA based on MYO7A (Hsa), Myo7a (Rno)

Identifier: DOID:0070655
Synonyms: USH1B; Usher syndrome type IB
Parent terms: is a Usher syndrome type 1
